Organism: Homo sapiens
Source: ChEA3 tissue library, brain
Content: genes co-expressed with the factor in samples of this tissue

Co-expressed genes (300):
RP11-474C8.3, TAAR8, DUXAP5, OR14C36, MARK2P15, RP11-106E7.1, USP24, FAP, IFNL3P1, SEMA3A, MED1, OR52H2P, SULT1C4, RP11-467J12.2, ADAMTS20, RFWD3, PRRC1, UGT2B7, HADHA, CT476828.20, MGAT4C, PIGFP2, IL27, PIAS1, KANSL2,
TNS3, KNTC1, MRPL42, VN1R7P, GSTP1P1, KLF4P1, CRYZ, BNC2, HMGA2, MARK3, AL021546.6, EFCAB13, RPL36AP41, TOGARAM1, FILIP1, SLC25A15P3, EIF2S3, RP11-286N22.8, SEPTIN7P9, B4GALT3, G3BP1, CSTF2, RP4-814D15.2, ARGFXP2, CNOT9,
GEMIN8P4, LIX1, PTBP2, GPX8, SINHCAF, ARID2, RPL7, RP1-274L7.4, EPHA1, RP11-488L18.6, NR6A1, TGFBR1, TRA2A, ZBTB37, HSP90AB1, EIF3E, RP11-386I23.1, EIF4E, GSTP1, ZFP42, SHISA2, UPP2, PAN3, RP13-228J13.5, DCAF17,
SAR1A, RP11-270L13.1, FGFR4, THUMPD1, AC107982.4, SKIDA1, N4BP2, OTUD3, STRN3, MXD1, CCNG1, TMEM33, CSNK1A1, CPN2, ZSCAN9, WDR36, FSTL1, THRAP3, SKIL, RP11-488L18.3, UGT1A7, PLK1, COLGALT1, PDCD4, REST,
CKS2, SET, RO60, RP11-484D2.3, PRTG, ZNF286A, PTPN14, AJUBA, BCAT1, TMEM98, COLEC11, PPHLN1, XRCC5, MAPK1IP1L, TUBB, KLF4, RBM15, ARHGAP8, C18orf54, ZNF662, C1orf56, SP140L, VCL, RP11-572P18.1, SLC16A1,
ACSM2B, CYP1A2, ERO1A, TPP2, PARD6B, NUP107, IYD, GDNF, HIF1A, PPP6R3, XDH, MIR1915HG, IAH1, ANKLE1, TOB1, RAI14, SLC35F5, CNN2, DYNAP, MMS22L, RP11-457M11.6, AOX2P, BAG4, TMEM41B, MFAP2,
TRIM59, APELA, TOR1AIP2, PRF1, RP11-889L3.4, HYAL4, NUDT16L2P, NECTIN4, DCP2, ATF7IP2, PARPBP, CDH10, PSMA1, LAPTM4A, SMPD4P1, SLC38A2, LY75-CD302, TBL1XR1, SBNO1, ADAMTS9, PAFAH1B2, RAE1, PATE2, ANO6, RPS3A,
CCNT1, CALU, EML4, INSL6, MTCO2P30, KIF23, LMAN1, PAICS, TNFRSF9, PPP1R13L, RP11-345P4.6, ZNF121, LAMB1, KIF22, OCLN, DNAJA1, ENO1, EIF2A, HSPD1, ARF6, NRROS, GBP6, UGDH, SNTN, RPS21P4,
TP53, SVIL, AC159540.14, C16orf82, OTX2, SFRP1, KIF4A, CTD-2521M24.13, FBXL5, ANP32E, P4HA1, MEST, LRRC40, FBN1, CCNC, EZR, PNPT1, CTC-359D24.3, MLPH, SLC34A2, HSD17B2, TMEM209, PDK1, ERGIC3, ACLY,
TUBA1C, SEC22B, TLK1, TEAD1, LYL1, CAPZA1, PTPRVP, COPB1, RAP2C, PSMB6, DMKN, EFNA5, ZFHX4, FRMD6, GLI3, PPP1CB, FANCD2, ARHGAP28, PTPN7, TMOD3, KCNE3, HEATR1, RP11-333E13.4, MID1, GS1-124K5.2,
FAM76A, SLC23A3, TRAPPC2, KPNA2, MLKL, BRIP1, RP11-1008M1.1, DHX15, RP11-61N20.3, RP11-1264N5.1, DCBLD2, C9orf72, FCMR, CBX5, EMBP1, PAMR1, AKAP13, EGLN3, FBXO48, CDC25C, CASP14, IGF2BP3, RBMS1, RPL18AP7, POLG2,
C8orf34, CTNND1, CXADR, PPP1R36, ZIC2, TIA1, NDUFS2, MTF2, SALL4, ANKRD10, ATP6V0D2, PLIN5, RP11-453N18.1, MOV10, MTPAP, TPM1, MTND5P13, RSU1P2, TMEM236, ZNF518B, LL0XNC01-116E7.5, CROT, RPL39, F2RL3, WEE1

Transcription factor: SIX4 (SIX homeobox 4)
